GO0033004 negative regulation of mast cell activation
Mus musculus, miEAA, miRWalk GO mature

microRNAs (4):
mmu-let-7b-5p, mmu-miR-19b-3p, mmu-miR-301b-3p, mmu-miR-7b-5p
